Arteriovenous fistula
Homo sapiens, Enrichr library DisGeNET

Set type: genes associated with a disease
Resource: https://www.disgenet.org

Genes (29):
- ACE (angiotensin I converting enzyme)
- BAX (BCL2 associated X, apoptosis regulator)
- BCL2 (BCL2 apoptosis regulator)
- CCL2 (C-C motif chemokine ligand 2)
- F5 (coagulation factor V)
- GLP1R (glucagon like peptide 1 receptor)
- GNE (glucosamine (UDP-N-acetyl)-2-epimerase/N-acetylmannosamine kinase)
- HMOX1 (heme oxygenase 1)
- IER3 (immediate early response 3)
- IGF1 (insulin like growth factor 1)
- IGF1R (insulin like growth factor 1 receptor)
- IL6 (interleukin 6)
- IL6ST (interleukin 6 cytokine family signal transducer)
- LRP1 (LDL receptor related protein 1)
- LRPPRC (leucine rich pentatricopeptide repeat containing)
- MIR155 (microRNA 155)
- MMP1 (matrix metallopeptidase 1)
- MMP3 (matrix metallopeptidase 3)
- MMP9 (matrix metallopeptidase 9)
- MTHFR (methylenetetrahydrofolate reductase)
- PROCR (protein C receptor)
- PTX3 (pentraxin 3)
- RASA1 (RAS p21 protein activator 1)
- RBPJ (recombination signal binding protein for immunoglobulin kappa J region)
- S100A4 (S100 calcium binding protein A4)
- STAT3 (signal transducer and activator of transcription 3)
- TIMP2 (TIMP metallopeptidase inhibitor 2)
- VEGFA (vascular endothelial growth factor A)
- WNT1 (Wnt family member 1)
